# PFDN5

Organism: Homo sapiens
Source: miEAA, NPInter mature

microRNAs (54):
hsa-miR-1301-3p, hsa-miR-3130-3p, hsa-miR-4326, hsa-miR-324-3p, hsa-miR-633, hsa-miR-1271-5p, hsa-miR-624-3p, hsa-miR-623, hsa-miR-3189-3p, hsa-miR-10b-3p, hsa-miR-877-3p, hsa-miR-182-3p, hsa-miR-4251, hsa-miR-626, hsa-miR-2115-3p, hsa-miR-323b-3p, hsa-miR-1207-3p, hsa-miR-544a, hsa-miR-3148, hsa-miR-124-3p, hsa-miR-10a-3p, hsa-miR-136-3p, hsa-miR-3138, hsa-miR-548x-3p, hsa-miR-96-3p,
hsa-miR-1324, hsa-miR-942-5p, hsa-miR-558, hsa-miR-3065-3p, hsa-miR-155-3p, hsa-miR-1910-5p, hsa-miR-138-2-3p, hsa-miR-520f-3p, hsa-miR-616-3p, hsa-miR-1256, hsa-miR-1913, hsa-miR-876-5p, hsa-miR-129-2-3p, hsa-miR-636, hsa-miR-3185, hsa-miR-3194-5p, hsa-miR-515-3p, hsa-miR-141-3p, hsa-miR-1236-3p, hsa-miR-4329, hsa-miR-1915-3p, hsa-miR-340-3p, hsa-miR-548o-3p, hsa-miR-188-3p, hsa-miR-652-3p,
hsa-miR-3167, hsa-miR-519e-3p, hsa-miR-3160-3p, hsa-miR-125b-1-3p
